Influenza due to Influenza A virus subtype H1N1
Homo sapiens, DisGeNET, all sources

UMLS: C2076600
Class: Disease or Syndrome

Score 0.1 to 0.3 (44):
- ABCF1 (ATP binding cassette subfamily F member 1)
- APLP1 (amyloid beta precursor like protein 1)
- BRAF (B-Raf proto-oncogene, serine/threonine kinase)
- DLG2 (discs large MAGUK scaffold protein 2)
- DMD (dystrophin)
- ACSL3 (acyl-CoA synthetase long chain family member 3)
- HLA-DQA2 (major histocompatibility complex, class II, DQ alpha 2)
- AGFG1 (ArfGAP with FG repeats 1)
- MITF (melanocyte inducing transcription factor)
- MMP9 (matrix metallopeptidase 9)
- NUMA1 (nuclear mitotic apparatus protein 1)
- PIP4K2A (phosphatidylinositol-5-phosphate 4-kinase type 2 alpha)
- PTPRR (protein tyrosine phosphatase receptor type R)
- ADAM12 (ADAM metallopeptidase domain 12)
- GTF2IRD1 (GTF2I repeat domain containing 1)
- TUBGCP2 (tubulin gamma complex component 2)
- SPINK4 (serine peptidase inhibitor Kazal type 4)
- LRP1B (LDL receptor related protein 1B)
- ATAD2B (ATPase family AAA domain containing 2B)
- GIPC2 (GIPC PDZ domain containing family member 2)
- TBC1D2 (TBC1 domain family member 2)
- MAN1C1 (mannosidase alpha class 1C member 1)
- ESYT2 (extended synaptotagmin 2)
- CEP290 (centrosomal protein 290)
- TEKT1 (tektin 1)
- L3MBTL3 (L3MBTL histone methyl-lysine binding protein 3)
- BUD13 (BUD13 spliceosome associated protein)
- MEDAG (mesenteric estrogen dependent adipogenesis)
- CFAP74 (cilia and flagella associated protein 74)
- RRP7BP (ribosomal RNA processing 7 homolog B, pseudogene)
- ARAP2 (ArfGAP with RhoGAP domain, ankyrin repeat and PH domain 2)
- PNLIPRP3 (pancreatic lipase related protein 3)
- ENPP6 (ectonucleotide pyrophosphatase/phosphodiesterase 6)
- PXDNL (peroxidasin like)
- SLITRK4 (SLIT and NTRK like family member 4)
- CEP128 (centrosomal protein 128)
- LINGO2 (leucine rich repeat and Ig domain containing 2)
- SPRED2 (sprouty related EVH1 domain containing 2)
- SERHL2 (serine hydrolase like 2)
- TMPRSS11F (transmembrane serine protease 11F)
- TEX26-AS1 (TEX26 antisense RNA 1)
- LINC01811 (long independently transcribed non-coding RNA 1811)
- LINC02334 (long independently transcribed non-coding RNA 2334)
- LINC02336 (long independently transcribed non-coding RNA 2336)
